# Small for gestational age (disorder)

Organism: Homo sapiens
Source: DisGeNET, all sources
Class: Finding

Score 0.1 to 0.3 (181):
ACADVL, ACTB, AGTR2, ALB, ASCL1, BUB1B, CLCN4, CNTN1, COL1A1, COL1A2, CTBP1, CTNNB1, CYB5A, DDX3X, DHCR7, CYB5R3, DLG3, DMD, DNM2, DYRK1A, EIF2S3, ERCC2, ERCC6, FANCA, FANCC,
FANCD2, FANCE, ACSL4, FBN1, FGFR3, FLT1, GALC, GATA6, GCK, GDI1, GK, GPC1, GRIN2A, GTF2E2, HADHA, HADHB, HCFC1, HNRNPK, HSD11B2, IGF1, IGF2, IGHMBP2, INS, INSR, PDX1,
IRF6, KCNJ1, KCNJ11, LETM1, LRP5, SMAD4, MECP2, MSX1, MUSK, MYH3, NDP, NPHS1, ORC1, PAK3, PDHA1, PIK3C2A, PIK3R1, POR, PTS, NECTIN1, RBBP8, RET, RPS6KA3, SCN4A, SKIC2,
SLC12A1, SPR, SRP54, ABCC8, SYP, TAF13, TALDO1, TGFB3, THRB, TSPAN7, TSHR, TULP1, WHCR, NSD2, ZNF711, ZNF41, USP9X, FZD4, CDK13, TP63, MBTPS1, PHOX2B, TRIP12, RECQL4, CRIPT,
ARHGEF6, SKIC3, CEP57, KMT2B, FRMPD4, CUL7, MED12, HUWE1, COQ7, ZMPSTE24, TRAIP, EMG1, POMT1, STAMBP, CORIN, TBR1, SIX2, CPLX1, SRCAP, PNPLA6, AFG3L2, MID2, IL1RAPL1, PUF60, CNKSR2,
IQSEC2, CLASP1, SYNE1, OBSL1, FTSJ1, MTO1, COG4, POC1A, SIN3A, AUTS2, FBXL4, SMARCAL1, MRPS16, PAM16, GMNN, SBDS, FGFRL1, QRICH1, NSUN2, TMEM70, PPP2R3C, TRMT1, NGLY1, MCTP2, ALG1,
SHROOM4, FAM111A, ZNF335, STEEP1, NSD1, UPF3B, ALG12, EFL1, ALG13, CCDC8, TUBB6, SLC9A7, PPP1R15B, WDR73, CREB3L1, CCNQ, RAB39B, DNAJC21, PTCHD1, VPS13B, ARX, ASXL1, UBR1, FLCN, TAPT1,
STOX1, PTF1A, H19, ZNF81, USP27X, RNU4ATAC

UMLS: C0235991
